Organism: Macaca mulatta
Source: Gene Ontology annotations
Aspect: biological process
Evidence codes: IBA biological aspect of ancestor; IEA electronic annotation; ISS sequence or structural similarity

Genes annotated directly (3):
- APOBEC3G (apolipoprotein B mRNA editing enzyme catalytic subunit 3G): involved in, IEA; ISS
- ASZ1 (ankyrin repeat, SAM and basic leucine zipper domain containing 1): involved in, IBA; IEA
- BTBD18 (BTB domain containing 18): involved in, IBA

Genes annotated directly: involved in, IEA (8):
LOC720434, APOBEC3H, C19H19orf84, MOV10, UBR2, SIRT7, TEX19, A0A1D5QGN1

Further genes annotated to more specific terms (19):
DNMT3A, DNMT3L, FKBP6, MAEL, MORC2, MPHOSPH8, PIWIL1, PIWIL2, PPHLN1, SETDB1, SMYD5, SPOCD1, TASOR, TDRD1, TDRD5, TDRD9, TNRC18, TUT4, TUT7

GO term: transposable element silencing
Any process that decreases the frequency, rate or extent of transposable element expression. Includes both DNA transposons and retrotransposons.
Identifier: GO:0010526
Synonyms: negative regulation of transposition, RNA-mediated
Parent terms: is a negative regulation of gene expression
Regulates: negatively regulates retrotransposition
Child terms with annotated genes: transposable element silencing by heterochromatin formation (18); transposable element silencing by mRNA destabilization (4)
